LRR cys N
Homo sapiens, Enrichr library Pfam InterPro Domains

Set type: genes whose proteins contain a domain or belong to a family
Resource: ftp://ftp.ebi.ac.uk/pub/databases/interpro/

Genes (56):
PODN, LRIG1, LRRC4B, FSHR, NTRK2, VASN, LRRC4, LRRN3, CPN2, SLITRK5, SLIT3, LGR6, LRRC32, GP1BA, IGSF10, CHADL, FLRT2, LRIT2, LINGO1, KERA, EPYC, LRRC52, SLITRK4, PRELP, TPBG,
LRTM2, LINGO4, LGR4, LRRC3, AMIGO3, SLIT1, LUM, RTN4RL1, CHAD, FLRT1, LGR5, SLIT2, DCN, LRRC55, OMD, IPR000372, FLRT3, OMG, GP1BB, LRRTM3, SLITRK2, LRRC3B, ASPN, NYX, LINGO2,
NTRK3, LRRC4C, BGN, IGFALS, GP9, LINGO3
